GSK994854A
Homo sapiens, DSigDB

Evidence: kinase inhibitor profiling, GSK panel

Targets (7):
- LRRK2 (leucine rich repeat kinase 2): 12.2% of control activity at 1uM
- CLK2 (CDC like kinase 2): 11.07% of control activity at 1uM
- LTK (leukocyte receptor tyrosine kinase): 6.09% of control activity at 1uM
- DYRK1A (dual specificity tyrosine phosphorylation regulated kinase 1A): 7.66% of control activity at 1uM
- IGF1R (insulin like growth factor 1 receptor): 2.4% of control activity at 0.1uM; 0.75% of control activity at 1uM
- PTK2B (protein tyrosine kinase 2 beta): 5.1% of control activity at 1uM
- INSR (insulin receptor): 9.9% of control activity at 1uM
